combined cellular and humoral immune defects with granulomas
Rattus norvegicus, Rat Genome Database disease ontology annotations

A combined immunodeficiency characterized by combined cellular and humoral deficiencies and multiple granulomas that has material basis in homozyous or compound heterozygous mutation in the RAG1 gene or the RAG2 gene on chromosome 11p12.

Identifier: DOID:0112253
Synonyms: CCHIDG; CID due to RAG 1/2 deficiency; combined immunodeficiency due to RAG 1/2 deficiency; combined immunodeficiency with granulomatosis; COMBINED IMMUNODEFICIENCY WITH SKIN GRANULOMAS
Parent terms: is a autosomal recessive disease; is a combined immunodeficiency; is a chronic granulomatous disease
Evidence codes: ISO sequence orthology

Genes annotated directly (4):
- Rag1 (recombination activating 1): ISO from CTD; ISO from OMIM; ISO from ClinVar PMID:10891452
- Rag2 (recombination activating 2): ISO from CTD; ISO from OMIM; ISO from ClinVar PMID:10777560
- Rbpj (recombination signal binding protein for immunoglobulin kappa J region): ISO from ClinVar PMID:15466160
- Rsph9 (radial spoke head component 9): ISO from ClinVar PMID:19200523
